Kinase: NLK (nemo like kinase)
Organism: Homo sapiens
Source: KEA3, NetworKIN library
Content: substrates predicted by NetworKIN

Predicted substrates (136):
- AHI1 (Abelson helper integration site 1)
- AMFR (autocrine motility factor receptor)
- APC (APC regulator of Wnt signaling pathway)
- AR (androgen receptor)
- ATF7IP (activating transcription factor 7 interacting protein)
- AXIN1 (axin 1)
- BCL2 (BCL2 apoptosis regulator)
- BCL2L11 (BCL2 like 11)
- BCL9 (BCL9 transcription coactivator)
- BCL9L (BCL9 like)
- BRCA1 (BRCA1 DNA repair associated)
- CACNA1G (calcium voltage-gated channel subunit alpha1 G)
- CBX4 (chromobox 4)
- CCNB1 (cyclin B1)
- CCND1 (cyclin D1)
- CEBPB (CCAAT enhancer binding protein beta)
- CEBPE (CCAAT enhancer binding protein epsilon)
- CELSR2 (cadherin EGF LAG seven-pass G-type receptor 2)
- COL1A2 (collagen type I alpha 2 chain)
- CREBBP (CREB binding lysine acetyltransferase)
- CRK (CRK proto-oncogene, adaptor protein)
- CTNNB1 (catenin beta 1)
- DCP1A (decapping mRNA 1A)
- DLX2 (distal-less homeobox 2)
- E2F1 (E2F transcription factor 1)
- EGFR (epidermal growth factor receptor)
- EP300 (EP300 lysine acetyltransferase)
- ERBB2 (erb-b2 receptor tyrosine kinase 2)
- ESR1 (estrogen receptor 1)
- FOS (Fos proto-oncogene, AP-1 transcription factor subunit)
- FOXC2 (forkhead box C2)
- FOXO1 (forkhead box O1)
- FOXO3 (forkhead box O3)
- FOXO4 (forkhead box O4)
- FRAT1 (FRAT regulator of Wnt signaling pathway 1)
- FZD6 (frizzled class receptor 6)
- G3BP2 (G3BP stress granule assembly factor 2)
- GATA1 (GATA binding protein 1)
- GATA4 (GATA binding protein 4)
- GATA6 (GATA binding protein 6)
- GPI (glucose-6-phosphate isomerase)
- HCFC1 (host cell factor C1)
- HNF4A (hepatocyte nuclear factor 4 alpha)
- HTT (huntingtin)
- IKBKB (inhibitor of nuclear factor kappa B kinase subunit beta)
- IKBKG (inhibitor of nuclear factor kappa B kinase regulatory subunit gamma)
- INCENP (inner centromere protein)
- IVNS1ABP (influenza virus NS1A binding protein)
- JAK2 (Janus kinase 2)
- JUN (Jun proto-oncogene, AP-1 transcription factor subunit)
- JUNB (JunB proto-oncogene, AP-1 transcription factor subunit)
- KIT (KIT proto-oncogene, receptor tyrosine kinase)
- LCP2 (lymphocyte cytosolic protein 2)
- LEF1 (lymphoid enhancer binding factor 1)
- LIN37 (lin-37 DREAM MuvB core complex component)
- LIN54 (lin-54 DREAM MuvB core complex component)
- LRP6 (LDL receptor related protein 6)
- MAP1B (microtubule associated protein 1B)
- MAP2K1 (mitogen-activated protein kinase kinase 1)
- MAP2K4 (mitogen-activated protein kinase kinase 4)
- MAP2K6 (mitogen-activated protein kinase kinase 6)
- MAP2K7 (mitogen-activated protein kinase kinase 7)
- MAP3K1 (mitogen-activated protein kinase kinase kinase 1)
- MAP3K7 (mitogen-activated protein kinase kinase kinase 7)
- MAPK8 (mitogen-activated protein kinase 8)
- MAPK8IP1 (mitogen-activated protein kinase 8 interacting protein 1)
- MBD1 (methyl-CpG binding domain protein 1)
- MCL1 (MCL1 apoptosis regulator, BCL2 family member)
- MCM4 (minichromosome maintenance complex component 4)
- MED15 (mediator complex subunit 15)
- MLXIPL (MLX interacting protein like)
- MSX2 (msh homeobox 2)
- MTOR (mechanistic target of rapamycin kinase)
- MYBL2 (MYB proto-oncogene like 2)
- MYC (MYC proto-oncogene, bHLH transcription factor)
- MYF6 (myogenic factor 6)
- MYOD1 (myogenic differentiation 1)
- NCOA1 (nuclear receptor coactivator 1)
- NCOA3 (nuclear receptor coactivator 3)
- NCOR1 (nuclear receptor corepressor 1)
- NFATC2 (nuclear factor of activated T cells 2)
- NLK (nemo like kinase)
- NOTCH1 (notch receptor 1)
- NUMBL (NUMB like endocytic adaptor protein)
- NUP214 (nucleoporin 214)
- PARP1 (poly(ADP-ribose) polymerase 1)
- PDLIM7 (PDZ and LIM domain 7)
- PEPD (peptidase D)
- PIAS1 (protein inhibitor of activated STAT 1)
- PML (PML nuclear body scaffold)
- PPARG (peroxisome proliferator activated receptor gamma)
- PRICKLE2 (prickle planar cell polarity protein 2)
- PRKDC (protein kinase, DNA-activated, catalytic subunit)
- PTPN3 (protein tyrosine phosphatase non-receptor type 3)
- PYGO1 (pygopus family PHD finger 1)
- PYGO2 (pygopus family PHD finger 2)
- RB1 (RB transcriptional corepressor 1)
- RBL1 (RB transcriptional corepressor like 1)
- RCAN1 (regulator of calcineurin 1)
- RELA (RELA proto-oncogene, NF-kB subunit)
- RUNX2 (RUNX family transcription factor 2)
- SETDB1 (SET domain bifurcated histone lysine methyltransferase 1)
- SIN3A (SIN3 transcription regulator family member A)
- SKP2 (S-phase kinase associated protein 2)
- SMAD1 (SMAD family member 1)
- SMAD2 (SMAD family member 2)
- SMAD3 (SMAD family member 3)
- SMAD4 (SMAD family member 4)
- SNAI1 (snail family transcriptional repressor 1)
- SND1 (staphylococcal nuclease and tudor domain containing 1)
- SNIP1 (Smad nuclear interacting protein 1)
- SOX11 (SRY-box transcription factor 11)
- SP1 (Sp1 transcription factor)
- STAT1 (signal transducer and activator of transcription 1)
- STAT3 (signal transducer and activator of transcription 3)
- STAT4 (signal transducer and activator of transcription 4)
- TAB2 (TGF-beta activated kinase 1 (MAP3K7) binding protein 2)
- TAB3 (TGF-beta activated kinase 1 (MAP3K7) binding protein 3)
- TCF3 (transcription factor 3)
- TGFBR1 (transforming growth factor beta receptor 1)
- TICAM1 (TIR domain containing adaptor molecule 1)
- TLE2 (TLE family member 2, transcriptional corepressor)
- TNFRSF1A (TNF receptor superfamily member 1A)
- TRAF2 (TNF receptor associated factor 2)
- TRIM28 (tripartite motif containing 28)
- TYK2 (tyrosine kinase 2)
- UBAP2L (ubiquitin associated protein 2 like)
- UFD1 (ubiquitin recognition factor in ER associated degradation 1)
- USF1 (upstream transcription factor 1)
- USP4 (ubiquitin specific peptidase 4)
- VANGL1 (VANGL planar cell polarity protein 1)
- WNT10B (Wnt family member 10B)
- YEATS2 (YEATS domain containing 2)
- ZEB2 (zinc finger E-box binding homeobox 2)
- ZFHX3 (zinc finger homeobox 3)
- ZFPM1 (zinc finger protein, FOG family member 1)
